Organism: Mus musculus
Source: MSigDB 2026.2.Mm, GO molecular function

Members (7):
- Atp13a3 (ATPase type 13A3)
- Atp13a4 (ATPase type 13A4)
- Slc22a1 (solute carrier family 22 (organic cation transporter), member 1)
- Slc22a2 (solute carrier family 22 (organic cation transporter), member 2)
- Slc45a4 (solute carrier family 45, member 4)
- Slc47a1 (solute carrier family 47, member 1)
- Slc47a2 (solute carrier family 47, member 2)

Gene set: GOMF_PUTRESCINE_TRANSMEMBRANE_TRANSPORTER_ACTIVITY
putrescine transmembrane transporter activity
Exact source: GO:0015489
